Organism: Canis lupus familiaris
Source: Gene Ontology annotations
Aspect: biological process
Evidence codes: IEA electronic annotation

Genes annotated directly (1):
- FGF10 (fibroblast growth factor 10): involved in, IEA

GO term: lacrimal gland development
The process whose specific outcome is the progression of the lacrimal gland over time, from its formation to the mature structure. The lacrimal gland produces secretions that lubricate and protect the cornea of the eye.
Identifier: GO:0032808
Parent terms: is a gland development; part of exocrine system development
